ganglioside galactosyltransferase activity
Homo sapiens, Gene Ontology annotations

Catalysis of the reaction: UDP-galactose + N-acetyl-D-galactosaminyl-(N-acetylneuraminyl)-D-galactosyl-1,4-beta-D-glucosyl-N-acylsphingosine = UDP + D-galactosyl-1,3-beta-N-acetyl-D-galactosaminyl-(N-acetylneuraminyl)-D-galactosyl-D-glucosyl-N-acylsphingosine.

Identifier: GO:0047915
Parent terms: is a UDP-galactosyltransferase activity
Aspect: molecular function
Evidence codes: EXP inferred from experiment; IEA electronic annotation

Genes annotated directly (1):
- B3GALT4 (beta-1,3-galactosyltransferase 4): enables, EXP PMID:9582303; IEA
